Gene set: lateral part of MM
Species: Mus musculus (genes given as human orthologs)
Database: Harmonizome dataset Allen Brain Atlas Adult Mouse Brain Tissue Gene Expression Profiles
Set type: tissue
Association: gene-tissue associations by differential expression of gene across tissues
Measurement: gene expression by in situ hybridization

High expression (1645):
CDC16, BCKDK, HADH, DES, CANT1, PACC1, TM9SF4, ANXA4, EIF2B3, TMEM97, GOLGA5, GLIS2, TMEM209, CACNG1, TTC14, ZNF346, RPL37, ALG5, CHRDL1, RNF40, DCPH1, EPHB3, OTOR, REX1BD, MIOX,
CXCR1, ABL1, SOCS4, RIPPLY3, HHAT, CENPF, YTHDF2, NME5, MCCC1, NUP54, TXNRD2, FGL2, GHRHR, OR2T1, WNT8A, C11orf86, BUB3, TCF25, CDC42EP5, RETN, CD86, TRAPPC5, TIGD3, TMEM14C, TMEM196,
EGF, RNF38, DHPS, TMEM161B, ZC3HC1, FGG, CPN1, AARS1, PPP4C, TMEM45B, COL20A1, RAB3GAP1, CHST7, METTL18, TMEM273, TIFAB, UCHL1, USP19, SYTL4, RPL6, TMEM165, CCDC127, OSBPL2, GPR174, AKT1,
DUSP13B, MYH7, CLIC1, BLOC1S4, EFCAB14, ST6GALNAC4, TUBB2A, ARHGAP17, ACOX1, SLC7A6OS, EXOSC7, METTL9, ALDH9A1, MAT1A, PLEK2, STMND1, CBFA2T2, STK3, SLC35A1, ALDH4A1, TCEA3, BTN2A2, RNF139, COL5A2, HIPK3,
ATP6V1G2, FBP2, MYOZ1, FASTKD5, MAML3, FAM161B, GBP7, CREBZF, NKPD1, MZT2A, SLC34A3, ANXA13, GGCX, TMEM79, MBL2, ZG16, WFDC1, SERPING1, BICRA, POLD2, IZUMO1, IRX1, FBXO32, THAP2, SERPINA12,
LMNA, KLK3, NLRC4, KIF18A, CYP39A1, SMTN, F3, TEX44, SERPINB8, HELB, CLCC1, UBE2A, TLCD3B, ATL3, TBCE, IK, FASTKD4, CCNB2, PARVG, PPP1R14D, RBM11, ADM, ELL, P3H1, VKORC1,
CPLANE1, IFT70A, TTLL12, TM4SF4, HYAL4, ENPP1, CCN4, TAP2, SERPINB12, AARSD1, LOC102723899, SMC5, KERA, RTN4IP1, TP53I11, ZNF410, CD180, RASSF7, GJB5, FBP1, ZNF354A, CD300C, NIPSNAP3A, MGARP, TRIB3,
BCAN, BIRC5, IPO4, TTC36, MND1, UPK1B, EMP3, CENPO, NUTF2, CATSPER3, CFAP58, CSNK1E, MAP3K13, CSRNP1, KDM4B, COX7A2, DNAAF2, SPTSSB, MEPCE, SNX6, TREX1, AADAT, DCDC2, BAIAP2L1, USB1,
PSMG2, ATPAF2, PLSCR3, WBP1, STAT6, MYL12B, TMT1B, FRMD5, CHTF18, DEGS2, VPS16, RPP21, ZNF623, LILRA5, PLA1A, MTMR9, GNB1L, SLC16A10, GET4, SNRPD2, MYPN, GIGYF1, VPREB3, CANX, THTPA,
ITLN1, TMEM140, MRPS12, ZPR1, CHGA, TMEM9B, NT5C3A, GFI1B, GLMP, SAP18, ARRDC2, HOXD10, TEX11, TRIM31, ABCA13, PLA2G2C, GPR162, ALDH18A1, FABP3, HES7, CLUH, YJU2, KRT14, ZNF263, IGF2BP3,
PRDM9, EMG1, SNCAIP, LZTFL1, CCL2, FAM178B, ABHD5, DUOXA1, CTSK, COX16, DPEP1, ADPGK, CTXN2, FXYD5, CSHL1, RLBP1, CDC73, OSGIN1, RPS6KB2, GEMIN4, SLA2, ME2, GUCY2C, CAPN9, AAAS,
ARR3, DMTF1, PLEKHF2, LMBR1L, DHRS11, HLX, CELA1, NUFIP1, DPH7, ELOVL3, FMO1, RNF170, CASTOR2, CAPS2, CIDEB, TRMT6, GRB7, SLC5A12, DNAJC24, TP53RK, CP, CFB, USP16, AFM, RNF135,
NALF1, FERMT1, PARP9, CMTM8, MPP4, EFHD1, SUOX, RFC4, CLDN8, DDX47, CALR3, RRAS2, CEP41, SYNGR2, COMMD3-BMI1, NANS, ASB15, DND1, ZNF644, WNT3A, LOX, SMIM3, LRRC10, USP21, DMWD,
HLA-DQA1, NYX, MKRN1, CYP26A1, PFDN2, PTS, TBC1D8B, ERG, LMF1, MMP12, ZBTB37, NLRP2, E2F3, JAML, ADHFE1, PDIA5, SDF4, SPACA7, MEX3D, ESRP1, MYOC, GABRG2, MATN1, FLT1, CMKLR2,
CENPQ, IDNK, TNS3, RASSF6, GRHPR, TMEM184B, HDAC5, CINP, AQP3, RNASE9, P2RX7, MYLK, HSD17B2, ALKBH8, ATP5PD, NFYC, APOC4, GNPAT, GNAS, EMC3, NLE1, P2RX2, ZNF518B, FZD2, PGM2,
PLGRKT, HDGF, DEPTOR, SYNPO2L, COL19A1, MAP7D3, PHOSPHO2, CRIP3, FHL5, LDB2, LINGO4, DPYSL5, ZFAND3, APOC2, RSU1, BCL2L10, PIK3R4, GTF2E2, BARHL2, PATL1, FGB, FCER1G, NUPR1, PELO, ARMCX3,
TSLP, ZDHHC4, BLTP3B, HSD17B14, GFPT2, SLC25A23, NLRX1, YAE1, VPS33A, TMA16, MPZL2, COL1A1, PSME3IP1, ACTR5, CYP3A5, EDEM1, PLAC1, SPTA1, DNAAF6, STMN4, ECHDC1, ARF6, TMEM144, CETN3, ZBP1,
RPS6KL1, SNX9, COL9A1, FCF1, IPO9, HSD17B10, CARTPT, RAB39A, IL6R, GALNT13, PSMD10, GPX7, IMPA2, PITX2, ZFAND2A, UPF1, ANKRD10, PPIH, PGLYRP1, CSN2, MAPK9, TNXB, PKIG, TBC1D10B, ZC3H8,
MATK, ELF3, IGFBPL1, PSMB3, CELA2A, NMRK1, NAGA, DNAJC17, PDIK1L, PABPC4, NDST2, NUDCD2, CNOT4, TMCO4, CHPT1, PILRA, SMPD2, CDK5R2, ZNG1A, TSPAN8, USP24, PPCDC, CCDC32, EDF1, RNF185,
ZNF565, FREM1, PRELP, KMT5B, SOX13, PPOX, C1S, TMPRSS11D, CACNB2, CXCR2, BID, THUMPD2, MMP11, KIAA1328, SCNM1, TSEN34, MEOX1, CDC14A, DRAM2, PROKR2, CNGA2, MASP2, CCL19, MOGAT1, ACTL7B,
SRP72, RAD51D, HOXA4, DRAM1, APOBEC3B, TMEM95, RPL12, SCYL1, PELI2, MYBPC2, TNS2, TXNIP, MTHFR, AAR2, SMC2, PRKCI, CNNM2, LYPD3, DDAH2, LAMB2, MYOT, IL1RN, ANGPTL7, GPR142, G3BP1,
ALDH16A1, BTN1A1, DTNBP1, COP1, PLAAT1, DNASE2, BMP15, NFIL3, GLRX2, FBXO8, DNA2, EFR3B, GPX6, SLC4A1, ADH7, ZNF567, TMEM106C, GRM7, JADE1, TOR1B, CD79A, IL24, OASL, NRSN1, CLIC6,
NOP9, CD7, ARHGEF1, CST11, NUP210, TNK1, MEP1A, CD248, TXNDC11, HIGD1C, IGBP1, EPHX3, SLC5A2, TRIML1, SMC1B, IL20RB, ALDH2, RMDN2, CD96, IL13RA1, XXYLT1, MSI1, FBXL5, ADI1, SPACA3,
SERP1, KCNMB3, NOM1, BUB1, TNFRSF11B, CYP11A1, XIRP2, EPHB1, MBD3L1, MAFK, MYEF2, SELL, DRC4, SULT1C3, WDR55, MOGAT2, RAB30, RGS7, SERPINA1, PLA2G15, NXPE2, DAAM1, PPP1R1A, WDR73, SLC5A11,
CMC2, GAST, TRAM2, MACROH2A2, SLC35F6, ASCL2, IL2RB, IVD, C1QTNF2, LIAS, AIF1L, PAK1, LRRC40, RASSF1, NOXA1, AIMP2, KRT7, LAT2, FXYD1, CLNK, EXOSC3, PDE6A, HNMT, HSD17B13, BACC1,
GJB2, MTX2, NAPRT, EIF2AK2, FGFBP3, FTCD, C11orf24, HOOK3, PTPRCAP, VASH1, APOF, GRAP2, BNIP3, B3GALT4, PIGZ, ZFP42, ARHGAP24, POLR2K, MCM3, FOXJ2, RNF168, GTF2I, GPR34, PALLD, LOC102723903,
ZFAND2B, WASHC1, TAPBPL, FCER2, TMEM176A, RASGRP3, ARHGEF17, STARD10, VTN, CCDC169-SOHLH2, DDI2, UBL5, EIF4EBP1, RWDD4, P3H4, REEP3, GTF2A2, HCK, PFKM, MCTP1, CA3, HYAL1, GPR22, IL1R2, MRPL27,
OXLD1, PLAUR, CAV1, LCTL, GPC6, CDKAL1, RAB29, SDS, NKAIN4, DEF8, LAIR1, RNF180, ERCC5, CPE, DOP1A, ATP6V1E1, SASS6, BTG4, TWF2, COMMD8, VWA5A, RUBCNL, LILRB3, AVPI1, TIPIN,
ARCN1, ZNF664, WIPF1, MNS1, RPL17, BRF2, EZH1, COL4A1, RIPK1, RWDD2B, SHISA2, EMCN, SZRD1, DDX24, HDC, ATP6V1C1, APBB1, FPGT, PRKAA2, PLET1, BRCA1, ZC3H12D, MMP9, HADHB, ALPG,
C2orf68, NHLH2, PLA2G4A, EBI3, TSSK3, BPI, LMTK3, AXL, AP3B1, SLC25A24, PANX3, ZNF879, ARPC1B, BNIP2, C19orf47, MS4A8, NUP155, TGFB1I1, CMPK1, DPH6, POU2AF1, NRROS, VIL1, CFAP418, AQP7,
MPO, EMC6, UTRN, SSRP1, PLEKHF1, CD74, TSLIG1, ARL6, EIF3I, UGT1A3, SLC45A2, SPTBN4, BTC, ZC3HAV1, UBASH3A, SLC15A2, SLC6A12, POFUT3, GRHL2, OGFOD3, CD300E, MTBP, EIF4A3, BRS3, CKAP2L,
USP1, UBE2Q2, LTB4R, ADH4, PSMG3, CRIPTO, IL18BP, STK4, PLEK, GNAO1, LANCL1, FEZ1, WBP4, C2orf42, TMEM201, FOXJ3, SLC38A7, RECQL5, SLC6A14, ACYP1, CLPTM1, PPM1N, REC8, RNF151, LAMA4,
DHFR, ACRV1, NUP133, MCRS1, ALG14, TARS1, KCNE4, SWSAP1, PDE4B, HECA, KIF22, BAIAP2L2, FLYWCH2, SLC22A12, RNF145, FIBP, CST5, PIPOX, FGFBP1, ERCC6L, UHRF1, ANAPC4, ANKS4B, SOD3, LETMD1,
KY, RFC3, FHIT, L2HGDH, C2, AATF, SLC26A1, SH3PXD2B, ADORA1, GABARAP, LAP3, KATNA1, ZFYVE19, MAPK1IP1L, TSLIG2, ATF3, PTCHD1, P2RY10, QRICH2, TIPARP, RIOK1, CLDN7, CLCA1, RYR1, ABCC9,
ZMIZ1, STAB1, ABHD4, PRSS50, H2BC10, PIWIL4, P2RY1, LAD1, NUP43, PRR18, ZNRF1, PROM2, NXNL1, IRGC, CXCL13, NAP1L3, GPR55, OPN1LW, SLC17A2, EVI2B, SLC38A10, SLITRK6, NSMCE1, SIRT4, ERMAP,
SYK, PDGFRB, CARHSP1, SLC25A20, LRTM1, RMND5A, AIRE, CDK20, PLD2, ATP6V0A4, INTS3, WIF1, RAPSN, COL11A1, SERPINA10, COL4A5, AHNAK, RPS25, EARS2, ADORA3, NAB2, RNF144B, NUAK1, CTNS, SFXN2,
NOB1, GIMAP4, ABHD16A, PLCH1, OLFML1, DGKB, SSBP4, TMC6, FCGRT, UGT2B28, CFAP68, DAPK2, LRIT2, EXOC3, ATP1A2, IKZF1, CYP4F22, HNRNPLL, ABHD14B, CCL22, MOSPD1, GLS, RIN2, EML6, TDRD3,
SMTNL2, MTIF2, APPBP2, DENND4B, FGL1, HORMAD1, PIK3C2B, BEND5, CPLX4, NPDC1, TMPRSS6, OR1B1, GPR156, TNN, DHX34, C2orf80, TMEM234, CSGALNACT2, DDX25, C1orf50, SDSL, PTRH2, SLC33A2, BRI3BP, NDC1,
PGM1, CCDC6, PDE6D, TGS1, RPS6, TOP3A, EMILIN2, GLE1, RNPEPL1, MUC13, THUMPD1, CCDC106, CCNE2, OR1D2, ART4, MIA2, SSBP1, S100A6, ACOT8, FGF19, TOP3B, H2AZ1, PCDHGA12, SNAP47, PSKH1,
MED27, HSD3B1, LIG1, IL17D, FAM181B, CCL17, GDPGP1, BBS10, LRRC8D, USO1, MRPS21, BGN, PLEKHO2, SUPT6H, ENTPD1, LLGL2, L3HYPDH, OXGR1, MMP15, GLB1L2, RAF1, TMEM38B, SETD4, CLEC12A, SSR3,
REG3G, NOC2L, GPT, CHRM5, RPS6KA6, PLSCR1, PTCRA, ARMC8, PHEX, CRABP2, SLIT2, IL17RB, NPR2, CARD19, LDHC, PADI1, HTR3B, NUF2, RPAP2, ODF2L, IL33R, ARMCX2, RHEBL1, LENEP, INTS8,
KTI12, GFOD1, CUL7, WSB1, OR2V2, TSC22D1, SEC31B, KLHDC8B, CD1D, ZNF91, RASSF4, PARD6G, TMEM171, VMA22, G6PC1, LDOC1, CCDC77, C1D, SPAG1, FBXL7, NT5DC1, SIGLECL1, SHROOM1, HPX, C1GALT1,
ACKR5, TMUB1, PALB2, CDC20, CD53, SPAG11B, GRIK4, OR13J1, SHQ1, ANKRD49, TOR4A, FBLIM1, XCL1, TIMM50, RALYL, ADAMTS2, FOXS1, SRBD1, CRTAC1, CST6, CRIP1, EPHX1, MYL9, GRAMD1A, RAD54L,
INA, RYR3, MTMR10, ACCS, PACRGL, PYGM, MTHFD2, BSPRY, UNG, RNF115, MAFG, SLC7A5, EPB41L5, DDX3Y, FOLR2, GNB2, ZFP36, SLC5A9, CDH3, PNMT, KCNH8, ALDH1L2, RGS18, FBLN1, PELI1,
ZNF711, DENND10, NRIP2, CRTAP, SIRT5, FCGR2A, TMEM89, BSG, ZNF658, LTC4S, ALG9, PCBD2, LEFTY1, PARP8, ZNF2, SIGLEC1, TSPYL4, PEX11G, NUDT16, DPM3, ZSWIM3, TAF13, CST8, NMT1, PDK4,
PHKA2, MYOCD, F10, SERPIND1, RNPS1, KRT17, EPM2AIP1, SYT13, ENG, OR1Q1, NAA60, IL21, CLDN10, FNDC3A, CXCL10, CER1, FRRS1, AOC2, TRIR, LSM4, ELOC, IGSF1, DERL2, HAUS4, FCRLA,
ALPK1, MDK, VWA1, EBP, ZDHHC19, CMTM3, C1orf35, RNF138, CYB561D2, SPMAP2L, CYP1B1, CCNH, ADSS1, CCL4, MAPRE3, SECTM1, TLX2, CD320, BTD, FBXO2, ARID3A, DOCK7, BPIFB3, SKIDA1, BAZ2B,
KRTCAP3, LMAN2L, SUCNR1, TMEM204, GYS2, RBM47, FAH, FARS2, PLEKHM1, LYZL1, C3orf52, CRYZ, NRG4, GMPS, SIRT3, NR4A2, MMP28, TAS2R38, NDUFA5, CHRNB1, MICU2, JUN, FRG1, CYP7B1, ARHGAP6,
MRPS35, C1QB, MRPS18C, AURKA, CCS, HCAR2, SCARF2, ANGPTL3, SHMT1, COL6A2, PDLIM7, LDB1, TJP1, RAB3IL1, TNRC6A, SCARA5, MYO1E, ENKD1, GPR18, RBM38, SLC67A1, ALDOA, LOXL3, MIB1, PHLDA1,
PCP4, KEAP1, NHLH1, TAC1, DYRK1B, CDH23, CD3E, MRPL32, MKNK2, DNAJB13, ZNF24, MAD2L1, SCG2, LCA5L, VSNL1, TRAF5, GSC2, UTP11, PLCB3, ADAMTS15, PKD1L1, UBL7, SPTB, WEE2, ZNF208,
KCNC4, CSPP1, SPINK1, DMBT1, NLRP3, POLR1G, FGFR4, LPXN, CHAD, PNLIP, HGD, NDUFAF1, DNMBP, SHISA9, FKBP9, UCP2, AGBL2, EGFL8, TMEM229A, MAGT1, INTS9, PRR5, LGR5, TNFSF8, PEAR1,
IL38, RCAN1, NUDC, FIBIN, UBE2O, ERCC8, SPRY1, SACM1L, STAT5A, MS4A7, TNNI3, ART1, RBM4B, CBX2, FBLN5, PCSK1N, P2RY12, NPFF, IGF2, SLAMF7, TOLLIP, OMG, TGM6, MRC1, ITM2B,
PPM1M, AOX1, DDIT4L, INHBC, MORN3, PTPN13, PLA2R1, CHD4, SMG5, TBX6, PTGS2, LCN2, C9orf152, PRKAG2, F13A1, AMOTL2, TSR3, TMEM185B, KRT31, RPRM, WDR46, XIRP1, LMAN1L, NXPH4, SAA2-SAA4,
SSH2, KCNJ8, GALNT5, ZMYND8, CDC25C, ANPEP, PRSS23, THG1L, LRRC42, RAP1GAP, SRGAP1, MEF2B, LTF, KCTD21, SCNN1G, DUSP19, RBP1, SLC2A4, ASPDH, SLC25A35, FAP, MMP3, PATZ1, ERI1, SLC25A32,
SENP7, TSLIG3A, RBM10, HYKK, HGFAC, BATF3, RNASE12, NRP2, KMO, CSK, CTSS, PPM1J, ADRB2, OCSTAMP, ZSCAN30, BMP6, ITGB5, ZHX1, SLC28A2, ABCB11, NEUROG2, DMRTB1, IFITM3, SLAMF1, GGT1,
RPL4, UBE2D1, KMT5C, SH3TC1, RNASE2, ARHGEF2, AKAP10, PWP1, NAA15, DEPDC7, NECAP2, ARMC12, GBA1, NPY, IL13RA2, KPTN, TEX55, OR51T1, CRTC3, DSG3, KAT8, SPATS2, CDCA7, LMBRD1, GJB6,
MS4A3, ZNF622, RBP3, PER3, SCN7A, CDK18, WDR31, NINJ2, TMEM168, ANKRD34A, CCL28, TDRD7, ING5, TCL1A, CLN3, MATN4, KIF12, VPS52, SALL3, RHPN1, MTHFD2L, WNT6, PLEC, RSBN1L, SSPN,
NLRP5, MPV17L2, PIGF, GPER1, GHR, GPR45, PSENEN, UBIAD1, BRD8, SLC44A4, RNPC3, TMEM53, ATG9B, BSX, MCM6, OR4D6, PEPD, TIMP1, SLC9A1, MYO1G, PNPLA2, CREB3, FASLG, SNX11, AVPR2,
CDKL4, STYXL1, MAGEA11, RPS13, ATP6V1B2, VPS9D1, GSTA3, IRAK1, GPX8, UXT, CYSRT1, SPEF1, OSR1, ZNF446, SERPINA5, MATCAP1, CNOT9, TNFRSF19, NIPAL2, CLDN5, OR7A17, USP37, CREB3L3, ICAM2, TMPRSS7,
APBA1, PDSS1, PLA2G12A, PLA2G4B, METTL21A, GALNT15, PRSS41, MUSTN1, DCAF12L2, MRGPRX3, TG, CD200R1, FAM217B, S100A3, USP15, SPATA4, SLCO1A2, HMGCS2, SLC22A8, ZNRD2, TAS2R7, RAB11FIP3, ZFX, FANK1, ACAD10,
SCGB3A2, UQCC2, GIN1, IFIT1B, NRM, NCS1, CIAO3, BMF, PCDHB14, MTFR1L, HSPB7, AGXT, ORMDL3, D2HGDH, BIK, C6orf15, TMTC4, SUV39H2, C20orf141, CENPB, TPI1, GNMT, RPS7, INO80C, GDPD3,
FKBP6, TCEAL6, MB, ISX, CYP7A1, TERB1, CTNNA3, DMTN, ABHD11, MCRIP2, CXCL16, CDK15, MRPS34, CCDC81, CHIA, OC90, SERPINB1, TERF1, PPAT, RHOG, CYP2E1, OAZ1, CYCS, RORC, SMOC1,
MLF1, CCDC28B, CNN1, BCR, SLC31A1, ATP8B2, REXO2, CMSS1, TLR2, PLCL2, RGS1, GK2, LIME1, ALKBH3, PPP1R16A, ZBTB7A, PCBD1, TNIP3, C19orf25, GNG5, SPON2, XBP1, RPL7, MOB3B, ZNF267,
PTRHD1, MAGEB16, ETAA1, DNASE1, RTP2, BCL2L2, APOA4, BCL2L11, DTD2, IGF1, KDM8, TSPOAP1, HACD1, HOXB1, CRYBG3, CDC25A, ADAMTSL4, WWP2, PRKACB, MYH4, KLHDC8A, PSAP, TAT, PHACTR4, CORO1C,
FGF8, SBNO2, CSDC2, GIT2, NTS, BBC3, WDFY4, FAM53C, ADAM28, FBXW8, GPX1, YIPF7, MPPE1, IFNK, GALM, CENPN, NIF3L1, MARCHF4, UGT2B10, MOSMO, PAICS, EDDM3B, GRHL1, MST1, NDUFV3,
SLC26A2, SFSWAP, GLO1, EPHB4, ALDH1L1, RBPMS2, NUP58, CRHR1, AP4B1, TRAFD1, TTLL9, LRRC45, TRIM28, UTF1, RAB24, PRSS45P, TBX22, ADAMTSL5, SGCZ, ACP7
